# CCUUUGC

Organism: Homo sapiens
Source: miEAA, miRBase Seed family mature

microRNAs (1):
hsa-miR-3121-5p
